Organism: Homo sapiens
Source: Harmonizome dataset NURSA Protein-Protein Interactions
Set type: interacting protein
Association: protein-protein associations by co-occurrence of proteins in complexes recovered using IP-MS
Measurement: protein complex by immuno-precipitation followed by mass spectrometry

Genes (1):
- ARID3A (AT-rich interaction domain 3A)

Gene set: ARID3B
AT rich interactive domain 3B (BRIGHT-like). This gene encodes a member of the ARID (AT-rich interaction domain) family of DNA-binding proteins. The encoded protein is homologous with two proteins that bind to the retinoblastoma gene product, and also with the mouse Bright and Drosophila dead ringer proteins. A pseudogene on chromosome 1p31 exists for this gene. Members of the ARID family have roles in embryonic patterning, cell lineage gene regulation, cell cycle control, transcriptional regulation and possibly in chromatin structure modification. [provided by RefSeq, Jul 2008] (NCBI Entrez Gene Database, 10620)
Link: http://www.ncbi.nlm.nih.gov/gene/10620
